photoreceptor outer segment membrane (GO:0042622)
Rattus norvegicus, miEAA, GO Annotations indirect mature

microRNAs (1):
rno-miR-290
